Organism: Homo sapiens
Source: Enrichr library Virus-Host PPI P-HIPSTer 2020
Set type: human proteins that interact, or are predicted to interact, with a virus or viral protein
Resource: http://phipster.org/

Genes (68):
- ABL1 (ABL proto-oncogene 1, non-receptor tyrosine kinase)
- AP2A1 (adaptor related protein complex 2 subunit alpha 1)
- APP (amyloid beta precursor protein)
- ARRB2 (arrestin beta 2)
- ATM (ATM serine/threonine kinase)
- BAG3 (BAG cochaperone 3)
- BRCA1 (BRCA1 DNA repair associated)
- CALR (calreticulin)
- CBL (Cbl proto-oncogene)
- CBX5 (chromobox 5)
- CD8A (CD8 subunit alpha)
- CDK2 (cyclin dependent kinase 2)
- CSNK2A1 (casein kinase 2 alpha 1)
- CTNNB1 (catenin beta 1)
- CUL1 (cullin 1)
- CUL3 (cullin 3)
- DIAPH1 (diaphanous related formin 1)
- EGFR (epidermal growth factor receptor)
- ELAVL1 (ELAV like RNA binding protein 1)
- EP300 (EP300 lysine acetyltransferase)
- ESR1 (estrogen receptor 1)
- EVL (Enah/Vasp-like)
- EZR (ezrin)
- F2 (coagulation factor II, thrombin)
- FASLG (Fas ligand)
- FN1 (fibronectin 1)
- GRB2 (growth factor receptor bound protein 2)
- GRK2 (G protein-coupled receptor kinase 2)
- HGS (hepatocyte growth factor-regulated tyrosine kinase substrate)
- HSP90AA1 (heat shock protein 90 alpha family class A member 1)
- HSP90AB1 (heat shock protein 90 alpha family class B member 1)
- HSPA4 (heat shock protein family A (Hsp70) member 4)
- ITGA4 (integrin subunit alpha 4)
- LILRB1 (leukocyte immunoglobulin like receptor B1)
- MSN (moesin)
- NBR1 (NBR1 autophagy cargo receptor)
- NPM1 (nucleophosmin 1)
- NUB1 (negative regulator of ubiquitin like proteins 1)
- PSMC2 (proteasome 26S subunit, ATPase 2)
- PSMC4 (proteasome 26S subunit, ATPase 4)
- RAD23B (RAD23 nucleotide excision repair protein B)
- RB1 (RB transcriptional corepressor 1)
- RBL1 (RB transcriptional corepressor like 1)
- RBL2 (RB transcriptional corepressor like 2)
- SFN (stratifin)
- SQSTM1 (sequestosome 1)
- SRC (SRC proto-oncogene, non-receptor tyrosine kinase)
- SRPK2 (SRSF protein kinase 2)
- STAT1 (signal transducer and activator of transcription 1)
- STAT3 (signal transducer and activator of transcription 3)
- SUMO2 (small ubiquitin like modifier 2)
- TAP2 (transporter 2, ATP binding cassette subfamily B member)
- TARS1 (threonyl-tRNA synthetase 1)
- TERF1 (telomeric repeat binding factor 1)
- TERF2 (telomeric repeat binding factor 2)
- TK1 (thymidine kinase 1)
- TP53 (tumor protein p53)
- TRAF2 (TNF receptor associated factor 2)
- TRIB3 (tribbles pseudokinase 3)
- VARS1 (valyl-tRNA synthetase 1)
- VCAM1 (vascular cell adhesion molecule 1)
- VCP (valosin containing protein)
- YWHAB (tyrosine 3-monooxygenase/tryptophan 5-monooxygenase activation protein beta)
- YWHAE (tyrosine 3-monooxygenase/tryptophan 5-monooxygenase activation protein epsilon)
- YWHAG (tyrosine 3-monooxygenase/tryptophan 5-monooxygenase activation protein gamma)
- YWHAH (tyrosine 3-monooxygenase/tryptophan 5-monooxygenase activation protein eta)
- YWHAQ (tyrosine 3-monooxygenase/tryptophan 5-monooxygenase activation protein theta)
- YWHAZ (tyrosine 3-monooxygenase/tryptophan 5-monooxygenase activation protein zeta)

Gene set: Norovirus GI/Hu/JP/2007/GI.P3_GI.3/Shimizu/KK2866 full_polyprotein 1..1799
